Gene set: Prominent ear
Species: Homo sapiens
Database: Enrichr library DisGeNET
Set type: genes associated with a disease
Resource: https://www.disgenet.org

Genes (79):
ACSL3, ALDH18A1, ANKRD11, ANTXR1, ARX, B3GLCT, BAZ1B, BLM, CCDC8, CHST14, CLCF1, CLIP2, COL3A1, COL5A1, COL6A1, COL6A2, COL6A3, CUL7, DCAF17, DLX4, DSE, EDNRA, EIF4A3, ELN, EXT1,
EYA1, FBXL4, FGFR1, FMR1, FOXG1, FRMD4A, GTF2I, GTF2IRD1, KCTD1, KDM6A, KIF11, KMT2D, LGI4, LIG4, LIMK1, MBD5, MBTPS2, MYH3, NALCN, NECTIN1, NHS, NSUN2, OBSL1, OCRL, OTUD6B,
PAX1, PIEZO2, PLK4, PQBP1, PTPN11, PYCR1, RAP1A, RAP1B, RB1, RFC2, RPL10, RPS6KA3, SCARF2, SH3PXD2B, SHANK3, TAF1, TBL2, TBX22, TFAP2B, TNNI2, TNNT3, TPM2, TRPS1, TUBGCP4, TUBGCP6,
TWIST1, TXNL4A, ZDHHC9, ZNF81
